Transcription factor: ARNTL2 (basic helix-loop-helix ARNT like 2)
Species: Homo sapiens
Database: ChEA3 tissue library, urinary
Content: genes co-expressed with the factor in samples of this tissue

Co-expressed genes (300):
E2F7, ANLN, NDE1, CEP55, TPM3, RECQL, CKAP2L, PRR11, TUBA1C, ITPR3, SLC25A43, PANX1, MELK, FOSL1, ARHGAP11A, MYBL1, SLCO1B7, ECT2, PSMD2, IQGAP3, SMCO2, ERI1, HJURP, EIF5A2, CORO1C,
IL31RA, RGS20, SLCO1B3, MAP4K4, SERPINB8, F3, SLC35F2, CCNE2, FBXO45, POP1, AXL, SLC71A2, TAP2, LRP8, PHLDA1, HPSE, INSYN2B, CAV2, MSANTD3, DCBLD1, RP11-381E24.1, TUBB6, NCEH1, SHCBP1, SLC25A24,
HMSD, TMEM185B, VANGL1, POLH, UBA6, SACK1D, PLEK2, CAP1, YES1, DPP9, TRAF3, CGAS, EPHA2, HRH1, ANXA3, TPX2, PLP2, RUMY3, STIL, ELF4, KCTD9, SEH1L, FRMD6, DUSP7, PAK2,
UBASH3B, KNSTRN, KIF18A, UAP1, RACGAP1, NETO2, GPR39, FTSJ1, LRRC59, RP11-49I11.2, SH2D5, CDV3, B3GNT5, EFHD2, POLR1G, HDGF, ACTR3, PDCD1LG2, RIPK2, TRIM25, GPSM2, CFAP20DC, RP11-550F7.1, CMTM1, FLNA,
KIF14, DIAPH3, SHC1, DAMA-236L13.20, MOCOS, USP14, VKORC1L1, ATP5MC1P4, MBOAT2, LY6K, TCEA1P4, TBC1D2, PPP4R1, ANXA2, RP11-8H2.1, AGFG1, KCNQ5, CUL4A, CIP2A, UGGT1, CHST11, BID, NOL6, ATAD2, TTL,
RP11-321N4.5, CDCA3, RNF6, AC114776.1, NDC80, REEP3, COLGALT1, VEGFC, PTPN11, YWHAG, NIBAN2, SSR3, VCF1, MET, GOLT1B, CENPA, ZBTB2, DPY19L1, STK17A, NRIP3, RPS6KA4, TNFRSF10A, KIF24, CD44, BCAR3,
NT5E, MLKL, DCBLD2, TPD52L2, SLC1A4, HYCC1, PKP2, PFKP, NUP58, TOR1B, TCP11L1, RRM2, CDCA8, C1orf216, UTP20, CDK6, NRAS, FGF5, PLEC, RP11-598P20.3, NUP50, VIM, ARTN, SLC25A32, CAPZA1,
DDIAS, AFAP1, OXTR, SPAG1, RAB3B, NSUN2, CDC20, MYO19, CCT5, CKLF-CMTM1, KNL1, AURKA, HMGA1P1, ELL2, MCUB, NUF2, LMNA, SETD7, WBP1LP2, RP13-39P12.2, IPPK, VRK2, SLC7A1, RHOQP1, AC012512.1,
BAIAP2L1, HMGA1, SEC24A, CTB-60B18.15, CD274, NUP153, RBL1, CENPO, KIF20A, CDKN3, SYNJ2, ITGA6, TMOD3, ITGA2, KIF23, LMNB2, TDRD7, TRAF2, IQGAP1, RP2, LIMA1, TIGAR, PLCB3, PPP1R18, TWF1,
RHBDF2, EOGT, BNC1, RAET1K, PTDSS1, RP11-745A24.1, ADAM9, RP11-474G23.1, MICAL2, RNF39, CDCP1, AP4E1, RNF182, STYX, AVEN, RLIG1, RNASEH1, TOMM34, ANXA1, SNX18P7, RRS1, HAUS2, PNMA5, TMEM40, STAMBPL1,
FGD6, KCMF1, CENPI, GCNT1, ABL2, GALNT6, PUM3, PSMD5, OR2AG2, MAP3K9, DNAJC9, RP11-125O5.2, NIP7, ASAP1, GTPBP4, PHF19, DDX21, EGFR, NUDCD1, PITRM1, UTP25, RP11-29H23.5, DUSP14, KPNA3, FLNC,
LAMB3, PSORS1C1, MICALL1, C17orf67, C18orf54, LACC1, NANP, PGAM1P7, LGALS1, APOBEC3B, PROSER2, PLIN3, ADCY7, RBM24, TUBA1B, BCAP29, RAD18, KIAA1549L, CGB8, TSSK5P, AC009237.17, AC009238.7, SOAT1, IPMK, RP11-512M8.5
